calcium ion transport (GO:0006816)
Caenorhabditis elegans, WormEnrichr library GO Biological Process AutoRIF Predicted zscore

Set type: genes predicted for the term from their co-expression with genes already linked to it

Genes (200):
aat-5, abts-3, acy-1, aex-3, amt-3, arcp-1, atgp-1, atln-2, avr-14, B0198.3, bam-2, bug-1, C03H5.6, C26D10.6, C29H12.6, cab-1, cah-6, cal-4, camt-1, ccb-1, cdk-14, cdka-1, ceh-18, cest-19, cfi-1,
cha-1, che-12, ckr-2, clh-2, clip-1, cmk-1, cpna-5, daf-5, dgk-1, dgk-5, DH11.5, dlk-1, dmsr-1, dmsr-8, dop-2, dop-5, dyc-1, dyn-1, eat-4, egl-10, egl-19, egl-2, egl-8, exc-7, exp-2,
F10E7.9, F21D12.3, F28E10.1, F32B5.7, F54E4.3, F54G2.1, feh-1, fmil-1, frm-3, frm-8, gar-1, gar-2, gbb-1, gbb-2, gfrl-1, glb-24, glb-25, glc-3, gpa-7, gpcp-1, H01G02.3, H10E21.5, H11E01.3, hda-4, hif-1,
hlh-30, ida-1, ilcr-1, inx-1, jip-1, jnk-1, jph-1, K05F1.6, kcc-2, kcnl-1, kin-1, kin-2, kin-29, klp-4, klu-1, kvs-3, lad-2, lec-3, lev-10, lgc-39, lim-9, lin-14, lin-2, madd-4, marc-5,
mec-1, mfsd-6, mgl-2, mig-39, mpz-1, nca-2, ncs-2, ncx-4, nep-11, nep-21, nep-26, nfki-1, nhr-1, nlg-1, nlp-14, nlp-8, npr-2, nrsn-1, nrx-1, nssp-70, olrn-1, pde-1, pde-4, pdfr-1, pef-1,
pghm-1, pitp-1, plc-1, pll-1, prhg-1, ptl-1, ptp-1, ptp-3, qui-1, rab-3, rbf-1, rgs-6, rhgf-1, rimb-1, rpy-1, sad-1, saeg-1, seb-3, sem-4, shl-1, sipa-1, slo-1, slo-2, sng-1, snt-1,
snt-4, sol-1, spv-1, syd-1, T12A7.2, T13H5.1, T23F2.2, T28D6.4, T28D6.5, tag-180, tax-6, tbc-16, tmc-1, tom-1, tpa-1, trk-1, trp-2, twk-17, twk-2, tyra-3, ubc-17, unc-1, unc-10, unc-103, unc-104,
unc-13, unc-14, unc-17, unc-18, unc-2, unc-36, unc-41, unc-43, unc-49, unc-53, unc-58, unc-64, unc-7, unc-73, unc-77, unc-79, unc-80, unc-82, unc-9, W05H12.1, Y47A7.2, Y54G2A.26, ZC581.9, zfh-2, ZK265.7
